Organism: Homo sapiens
Source: Human Phenotype Ontology gene annotations

Genes with this phenotype in their diseases (7):
- COL7A1 (collagen type VII alpha 1 chain): Localized dystrophic epidermolysis bullosa, nails only (ORPHA:158676, frequent)
- KLHL24 (kelch like family member 24): epidermolysis bullosa simplex 6, generalized, with scarring and hair loss (OMIM:617294, 8/14)
- KRT16 (keratin 16): Pachyonychia congenita (ORPHA:2309, very frequent)
- KRT17 (keratin 17): Pachyonychia congenita (ORPHA:2309, very frequent)
- KRT6A (keratin 6A): pachyonychia congenita 3 (OMIM:615726, 3/3); Pachyonychia congenita (ORPHA:2309, very frequent)
- KRT6B (keratin 6B): Pachyonychia congenita (ORPHA:2309, very frequent)
- PLEC (plectin): epidermolysis bullosa simplex 5A, Ogna type (OMIM:131950)

Phenotype: Onychogryphosis of toenails
Thickened toenails.
Identifier: HP:0008401
Synonyms: Overgrowth and curving of toenails
Parent terms: is a Onychogryphosis
